Relations of Homo sapiens GET1 in curated interaction databases, through Pathway Commons

GET1 interacts with ABCC9 (HPRD) [PMID 12189208]; ABHD5 (IntAct/BioGRID) [PMID 32296183]; APLNR (BioGRID) [PMID 33961781]; APOA2 (IntAct/BioGRID) [PMID 32296183]; APOL2 (IntAct/BioGRID) [PMID 32296183]; AQP1 (IntAct/BioGRID) [PMID 32296183]; CAMLG (IntAct/BioGRID) [PMID 26186194, 32296183]; CCL4L1 (IntAct/BioGRID) [PMID 32296183]; CCL4L2 (IntAct/BioGRID) [PMID 32296183]; CCNF (BioGRID) [PMID 36114006]; CD302 (IntAct/BioGRID) [PMID 32296183]; CD53 (IntAct/BioGRID) [PMID 32296183]; CLCN7 (IntAct/BioGRID) [PMID 32296183]; CLPP (BioGRID) [PMID 32628020]; CMTM8 (BioGRID) [PMID 33961781]; CNDP1 (BioGRID) [PMID 26186194]; COMT (IntAct/BioGRID) [PMID 32296183]; COX20 (IntAct/BioGRID) [PMID 32296183]; CREBBP (HPRD) [PMID 12189208]; CTNNB1 (BIND) [PMID 15304487]; DENND4A (BIND) [PMID 14980218]; DPEP2 (BioGRID) [PMID 26186194, 33961781]; DUSP6 (BioGRID) [PMID 27432908]; E2F4 (BIND) [PMID 15525513, 15782160]; EP300 (HPRD) [PMID 12189208].
GET1 interacts with ERG28 (IntAct/BioGRID) [PMID 32296183]; ERGIC3 (IntAct/BioGRID) [PMID 26186194, 28514442, 33961781]; ESR1 (BIND) [PMID 15304487, 15345050, 16009131]; FAS (BioGRID) [PMID 26186194]; FOXA1 (BIND) [PMID 16009131]; GET3 (IntAct/BioGRID) [PMID 28514442, 33961781]; GPR182 (BioGRID) [PMID 33961781]; H3-4 (BIND) [PMID 15680324]; H4C1 (BIND) [PMID 15345777]; H4C11 (BIND) [PMID 15345777]; H4C12 (BIND) [PMID 15345777]; H4C13 (BIND) [PMID 15345777]; H4C14 (BIND) [PMID 15345777]; H4C15 (BIND) [PMID 15345777]; H4C16 (BIND) [PMID 15345777]; H4C2 (BIND) [PMID 15345777]; H4C3 (BIND) [PMID 15345777]; H4C4 (BIND) [PMID 15345777]; H4C5 (BIND) [PMID 15345777]; H4C6 (BIND) [PMID 15345777]; H4C8 (BIND) [PMID 15345777]; H4C9 (BIND) [PMID 15345777]; HEATR6 (BIND) [PMID 16009131]; HMOX2 (IntAct/BioGRID) [PMID 32296183]; HTATIP2 (IntAct/BioGRID) [PMID 32296183].
GET1 interacts with HTR3C (BioGRID) [PMID 26186194, 33961781]; ITGB8 (IntAct/BioGRID) [PMID 26186194, 28514442, 33961781]; LPAR6 (BioGRID) [PMID 26186194]; LRRC55 (BioGRID) [PMID 33961781]; MCOLN3 (IntAct/BioGRID) [PMID 26186194, 28514442, 33961781]; MED1 (BIND/HPRD) [PMID 12189208, 15989967]; MED11 (BIND) [PMID 15989967]; MED19 (BIND) [PMID 15989967]; MED21 (BIND) [PMID 15989967]; MED24 (HPRD) [PMID 12189208]; MED25 (BIND) [PMID 15989967]; MSH5 (BioGRID) [PMID 33961781]; NCOA1 (HPRD) [PMID 12189208]; NCOA6 (HPRD) [PMID 12189208]; ORMDL3 (IntAct/BioGRID) [PMID 32296183]; PADI4 (BIND) [PMID 15345777]; PLPP4 (IntAct/BioGRID) [PMID 32296183]; POLR2A (BIND) [PMID 15899964, 16009131]; PPARA (HPRD) [PMID 12189208]; PPARGC1A (HPRD) [PMID 12189208]; PTPN9 (IntAct/BioGRID) [PMID 32296183]; RASGRP3 (IntAct/BioGRID) [PMID 32296183]; RBL2 (BIND) [PMID 15525513]; RTP2 (IntAct/BioGRID) [PMID 32296183]; SERP2 (IntAct/BioGRID) [PMID 32296183].
GET1 interacts with SERPINA6 (BioGRID) [PMID 26186194]; SLC15A1 (BioGRID) [PMID 33961781]; SLC18A2 (BioGRID) [PMID 33961781]; SLC19A3 (IntAct) [PMID 32296183]; SLC22A4 (BioGRID) [PMID 33961781]; SLC22A9 (IntAct/BioGRID) [PMID 28514442, 33961781]; SLC35E3 (IntAct/BioGRID) [PMID 32296183]; SLC39A12 (IntAct/BioGRID) [PMID 28514442, 33961781]; SLC3A2 (BioGRID) [PMID 33961781]; SLC7A1 (IntAct/BioGRID) [PMID 32296183]; SP1 (BIND) [PMID 14980218]; SPTSSA (IntAct/BioGRID) [PMID 32296183]; STX2 (IntAct/BioGRID) [PMID 32296183]; TAF1 (BIND) [PMID 15899964]; TECR (IntAct/BioGRID) [PMID 32296183]; TFRC (IntAct/BioGRID) [PMID 32296183]; TGS1 (HPRD) [PMID 12189208]; TM4SF19 (IntAct/BioGRID) [PMID 32296183]; TMEM42 (IntAct/BioGRID) [PMID 32296183]; TOR3A (BioGRID) [PMID 26186194]; TP53 (BIND) [PMID 14980218]; TTYH1 (BioGRID) [PMID 33961781]; TXNDC15 (BioGRID) [PMID 33961781]; VAPA (BioGRID) [PMID 35271311]; VCP (BioGRID) [PMID 35271311].
GET1 is affected by zinc(2+) (IntAct) [PMID 14681455, 17382883, 23041287, 24392163, 32910895].
GET1 is in a complex with CAMLG (IntAct) [PMID 14681455, 17382883, 23041287, 24392163, 32910895]; GET3 (IntAct) [PMID 14681455, 17382883, 23041287, 24392163, 32910895].